# BIOCARTA_IL3_PATHWAY

Organism: Rattus norvegicus
Source: MSigDB C2, Enrichment Map gene sets
Note: members projected from human orthologs

Genes (14):
Csf2rb, Fos, Grb2, Hras, Il3ra, Jak2, Map2k1, Mapk3, Ptpn6, Raf1, Shc1, Sos1, Stat5a, Stat5b
